Organism: Aspergillus nidulans FGSC A4
Source: Gene Ontology annotations
Aspect: biological process
Evidence codes: IBA biological aspect of ancestor

Genes annotated directly (1):
- ANIA_05738 (methionyl-tRNA formyltransferase): involved in, IBA

GO term: conversion of methionyl-tRNA to N-formyl-methionyl-tRNA
The modification process that results in the conversion of methionine charged on a tRNA(fMet) to N-formyl-methionine-tRNA(fMet).
Identifier: GO:0071951
Parent terms: is a charged-tRNA amino acid modification
